Organism: Homo sapiens
Source: DSigDB
Evidence: approved drug, ChEMBL activity

Targets (3):
- DRD1 (dopamine receptor D1): Potency 11220.2 nM
- HSD17B10 (hydroxysteroid 17-beta dehydrogenase 10): Potency 15848.9 nM; Potency 31622.8 nM
- KAT2A (lysine acetyltransferase 2A): Potency 11220.2 nM

Compound: trazodone
